# Mitochondrial transcription initiation complex subunits

Organism: Homo sapiens
Source: HGNC gene groups

References: PMID:34744028, PMID:36807790, PMID:29149603.

Members (3):
- TFAM (transcription factor A, mitochondrial)
- TFB2M (transcription factor B2, mitochondrial)
- POLRMT (RNA polymerase mitochondrial)

Identifier: HGNC group 2289
Parent terms: subgroup of Mitochondrial nucleoid associated proteins
